Organism: Xenopus laevis
Source: Alliance of Genome Resources disease annotations
Evidence codes: IEA electronic annotation

Associated genes (6):
- abo.4.L (ABO, alpha 1-3-N-acetylgalactosaminyltransferase and alpha 1-3-galactosyltransferase gene 4 L homeolog): implicated via orthology, IEA based on ABO (Hsa)
- igf2.L (insulin like growth factor 2 L homeolog): marker via orthology, IEA based on IGF2 (Hsa)
- abo.3.L (ABO, alpha 1-3-N-acetylgalactosaminyltransferase and alpha 1-3-galactosyltransferase gene 3 L homeolog): implicated via orthology, IEA based on ABO (Hsa)
- igf2.S (insulin like growth factor 2 S homeolog): marker via orthology, IEA based on IGF2 (Hsa)
- abo.2.L (ABO, alpha 1-3-N-acetylgalactosaminyltransferase and alpha 1-3-galactosyltransferase gene 2 L homeolog): implicated via orthology, IEA based on ABO (Hsa)
- abop.L: implicated via orthology, IEA based on ABO (Hsa)

Further genes annotated to more specific terms (3):
timd4.L tlr2.S tlr2.L

Disease: echinococcosis
A parasitic helminthiasis infectious disease that involves parasitic infection of humans and domestic animals caused by the larval stages of tapeworms of the genus Echinococcus in the liver, lungs, spleen, brain, heart and kidneys.
Identifier: DOID:1496
Synonyms: echinococcal disease; echinococcoses; Hydatid Cyst; Hydatid Cysts; hydatid disease; Hydatidoses
Parent terms: is a parasitic helminthiasis infectious disease; is a Cestode Infections
Child terms with annotated genes: alveolar echinococcosis (3); cystic echinococcosis (2); Hepatic Echinococcosis (3)
